Phenotype: adult growth variant
Species: Caenorhabditis elegans
Database: WormBase phenotype annotations
Description: Variations in the processes that regulate the change (increase) in size or mass of an integrated living unit (a cell, tissue, organ or organism) during the adult stage compared to control animals.
Identifier: WBPhenotype:0001017
Parent terms: is a developmental growth variant

Genes whose perturbation gives this phenotype (2):
- adt-2 (A disintegrin and metalloproteinase with thrombospondin motifs adt-2;Peptidase M12B domain-containing protein): (allele) WBPaper00038069
- let-363 (Target of rapamycin homolog): (allele) WB:WBVar00146434
